positive regulation of striated muscle tissue development
Bos taurus, Gene Ontology annotations

Any process that activates or increases the frequency, rate or extent of striated muscle development.

Identifier: GO:0045844
Synonyms: up regulation of striated muscle development; up-regulation of striated muscle development; upregulation of striated muscle development
Parent terms: is a regulation of striated muscle tissue development; is a positive regulation of muscle organ development; is a positive regulation of muscle tissue development
Regulates: positively regulates striated muscle tissue development
Child terms with annotated genes: positive regulation of skeletal muscle tissue development (8)
Aspect: biological process
Evidence codes: IEA electronic annotation; ISS sequence or structural similarity

Genes annotated directly (2):
- GJA1 (gap junction protein alpha 1): involved in, ISS
- MRTFB (myocardin related transcription factor B): involved in, IEA

Further genes annotated to more specific terms (8):
- MYF6 (myogenic factor 6)
- MYOG (myogenin)
- ACTN3 (actinin alpha 3)
- SHOX2 (SHOX homeobox 2)
- MEF2C (myocyte enhancer factor 2C)
- DLL1 (delta like canonical Notch ligand 1)
- MYOD1 (myogenic differentiation 1)
- MYF5 (myogenic factor 5)
